# increased heart left ventricle septal wall thickness

Organism: Mus musculus
Source: Mouse Genome Informatics, Mammalian Phenotype annotations of single-gene genotypes

increase in the depth of the cardiac septal wall of the heart left ventricle

Genes whose perturbation gives this phenotype (2):
- Atp2a2 (ATPase, Ca++ transporting, cardiac muscle, slow twitch 2): Atp2a2<tm1Fwuy>/Atp2a2<tm1Fwuy> PMID:11679415
- Idua (iduronidase, alpha-L): Idua<tm1Efn>/Idua<tm1Efn> PMID:15979918

Identifier: MP:0021163
Synonyms: thick left ventricular septal wall
Parent terms: is a thick interventricular septum; is a increased heart left ventricle wall thickness
